# positive regulation of vascular associated smooth muscle contraction (GO:1904695)

Organism: Mus musculus
Source: miEAA, GO Annotations indirect mature

microRNAs (4):
mmu-miR-31-5p, mmu-miR-133a-3p, mmu-miR-124-3p, mmu-miR-155-5p
